# Plastid

Organism: Homo sapiens
Source: Enrichr library Jensen COMPARTMENTS
Set type: proteins located in a subcellular compartment
Resource: http://compartments.jensenlab.org/

Genes (672):
18S, 28S, 5S, AANAT, AARS1, AASDHPPT, ABI3, ACAA1, ACAA2, ACACA, ACACB, ACKR5, ACLY, ACP1, ACP3, ACP4, ACSL1, ACSS2, ADA, ADAR, ADAT2, ADAT3, ADCY10, ADH1A, ADH1B,
ADH4, ADIRF, ADK, ADSL, AFM, AGA, AGBL2, AGL, AGPAT5, AGPS, AIP, AK1, AK2, AK3, AK4, AK8, AKR7A3, ALAD, ALB, ALDH1A1, ALDH3B2, ALDOA, ALDOB, ALDOC, AMY1A,
AMY1B, AMY1C, AMY2A, AMY2B, ANG, ANGPTL6, ANPEP, AOX1, AP1AR, APEX1, ARG2, ARHGEF1, ARHGEF4, ARPP21, ASCC3, ASL, ASMT, ASNS, ASZ1, ATOH7, ATP11A, ATP12A, ATP1B3, ATP4A, ATP5F1E,
ATP5IF1, ATP5PF, ATP5PO, BAG6, BARX1, BATF, BCKDHA, BCL2A1, BCL2L10, BFSP2, BGLAP, BLVRA, BMPR2, BRI3, BTF3, CA1, CA2, CA3, CA4, CA5A, CA6, CA7, CACNA1A, CACNB3, CACNB4,
CALM1, CALM2, CALM3, CARS1, CARS2, CAT, CAVIN2, CBR4, CCDC80, CCL1, CCL13, CCR10, CCS, CD44, CD48, CDSN, CELF3, CFC1, CHCHD7, CLPB, CLPP, CLPS, COL2A1, COMMD3, COQ9,
COX18, CPN1, CPOX, CPT1A, CRAT, CRCT1, CRPPA, CRY1, CRY2, CRYGD, CRYZ, CSN2, CSNK1G3, CSNK2A1, CSRNP1, CSRNP2, CTPS1, CUL3, CYC1, CYCS, CYP1A2, CYP24A1, CYP26A1, CYS1, DBI,
DDX21, DECR1, DEGS1, DELEC1, DERL1, DET1, DHDDS, DHX9, DLD, DNAJC28, DNLZ, DNPH1, DOCK11, DPP8, DUSP13B, EARS2, EBF3, EEF1A1, EEF2, EFS, EHD1, EIF5B, ELAC2, ELP6, ENO1,
ENO3, ENPEP, ENPP1, ENPP6, EPCAM, EPHA2, EPM2A, EPX, EXT1, EXTL3, F2, F9, FAAH, FADS2, FANCD2, FBP1, FBP2, FDFT1, FDPS, FDX1, FDX2, FDXR, FECH, FEN1, FES,
FKBP2, FN3KRP, FPGT-TNNI3K, FSD1, FSD2, FST, FURIN, FUS, G6PD, GAA, GABARAPL1, GABARAPL2, GALK1, GANAB, GANC, GAPDH, GAPDHS, GARS1, GATB, GCA, GCLC, GDPGP1, GGCT, GGPS1, GLI3,
GLO1, GLRX, GLRX5, GLS, GLUD1, GLUL, GLYCTK, GMPPB, GNAS, GOLPH3, GOT1, GOT2, GPAT3, GPAT4, GPI, GPR139, GPR152, GPSM2, GPT, GPT2, GPX1, GPX2, GPX3, GPX5, GPX6,
GPX7, GREM2, GRPEL1, GSR, GSTO1, GSTO2, GSX1, GSX2, GTPBP4, GUF1, GUSB, GZMK, GZMM, HAGH, HBM, HCFC1, HHAT, HIP1, HLCS, HMBS, HMGA1, HMGCR, HMOX2, HNMT, HPD,
HPGDS, HPSE, HSP90AA1, HSPA14, HSPA4, HSPA6, HSPB8, HSPD1, HSPE1, HTRA1, I6L893, IARS1, IARS2, IDH1, IDH2, IDI1, IDI2, IFNA17, IFNA5, IL19, INS, INSM1, IQUB, IRGC, ISCA1,
ISYNA1, ITGA2, ITLN1, ITPA, KANTR, KAT6B, KLHL2, KLHL27, KRCC1, KRT23, KRT75, KRTAP1-1, LAP3, LARS1, LARS2, LCN1, LDHA, LDHB, LDHC, LGALS1, LHPP, LIPJ, LMOD1, LMX1B, LOX,
LOXL1, LPO, LRBA, LSM4, LYPD4, LYRM4, LYZL6, MACF1, MAGEA6, MAST4, MATK, MDH1, MDH2, ME1, ME2, ME3, METAP1D, MGAM, MGP, MKS1, MMRN2, MORN1, MOSPD3, MPG, MPI,
MRPS9, MRRF, MSRA, MSRB1, MSRB2, MT-ATP6, MT-CO1, MT-CO2, MT-CO3, MT-CYB, MT-ND1, MT-ND2, MT-ND3, MT-ND4, MT-ND5, MT-TA, MT-TC, MT-TD, MT-TE, MT-TF, MT-TG, MT-TH, MT-TI, MT-TK, MT-TM,
MT-TN, MT-TQ, MT-TR, MT-TT, MT-TV, MT-TW, MT-TY, MTERF1, MTERF4, MTFMT, MYOF, NAA15, NAB1, NADK, NADK2, NAGK, NANOG, NAT8, NCOR2, NDUFA1, NEGR1, NEO1, NETO2, NFU1, NFYB,
NFYC, NIFK, NIT2, NOA1, NOBOX, NOC2L, NOTCH1, NPFF, NPR1, NT5DC3, NT5M, NTSR1, NUCB1, NUS1, OC90, OLAH, OMA1, OPN1SW, OPRM1, OR4Q3, OR5AC2, OXA1L, OXSM, PAH, PAPSS1,
PAPSS2, PARS2, PCBD1, PCK2, PDCL, PDF, PDSS1, PEPD, PES1, PFKL, PFKM, PFKP, PGC, PGD, PGK1, PGLS, PGM1, PGM2, PGM3, PGP, PGPEP1, PHOSPHO2, PIF1, PIGN, PKLR,
PKM, PKN3, PLBD2, PLPP1, PLPP2, PLPP3, PLUT, PMPCB, PMVK, PNLIP, PNMA1, PNMA6B, PNPT1, POLA1, POLE2, POLI, POLR2B, POLR3E, PPA1, PPAT, PPIG, PPIH, PPOX, PPP1R8, PPP4R3B,
PRDM10, PRDX2, PRDX5, PRF1, PRH1, PRH2, PRKG1, PRNA, PRODH, PROM1, PRORP, PRPS2, PSEN1, PTCHD3, PTGIS, PTPRM, PTPRN, PTS, PYCR1, PYCR2, PYGB, PYGL, PYGM, PYURF, QARS,
QTRT1, R3HCC1L, RAD1, RAD21, RAD51, RASD2, RBSN, RDH11, RETSAT, REXO1L1P, RFK, RGL3, RIBC2, RNH1, RNY1, RPE, RPIA, RPL12, RPL14, RPL19, RPL21, RPL22, RPL23, RPL23A, RPL27,
RPL28, RPL3, RPL32, RPL35, RPL36, RPL4, RPL5, RPL6, RPL7, RPL8, RPL9, RPS10, RPS11, RPS12, RPS14, RPS15, RPS16, RPS18, RPS19, RPS2, RPS23, RPS3, RPS7, RPS8, RPS9,
RRS1, SAMHD1, SAMM50, SBDS, SCARNA28, SCD, SCGB1D4, SCX, SELENOS, SERPINA1, SERPINA4, SERPINB6, SHMT1, SHMT2, SLBP, SLC12A2, SLC22A5, SLC25A1, SLC25A16, SLC26A2, SLC27A1, SLC38A5, SLC4A4, SLC4A8, SLC6A8,
SLK, SMOC1, SNAI2, SNORA22, SNORA66, SNORA80E, SNORD78, SNRK, SNRNP40, SNRPA, SNRPB, SOD1, SORD, SP100, SPAG1, SPATS1, SPEG, SPEN, SPICE1, SPMAP2, SPOCK1, SPX, SRI, SRM, SRP54,
SRR, SRRM2, SRSF10, ST8SIA4, STAB2, STEAP2, STH, STIP1, SULT4A1, TAB1, TALDO1, TARS1, TARS2, TBC1D1, TBX22, TCP1, TGFBI, TGM1, TGM3, TGM4, TIMM17A, TKT, TMEM135, TMEM37, TMEM63C,
TOMM20, TOP1, TP53, TPI1, TPO, TRIT1, TRNT1, TRS-AGA2, TRS-GCT4, TRV-CAC1, TSFM, TSHZ1, TSPO, TST, TTPA, TUFM, TWF2, TXK, TXN, TYR, TYRP1, UBE4A, UGP2, UMPS, UNC5CL,
UNK, UPRT, UQCRFS1, UROD, UROS, USP21, VARS2, VDAC1, VKORC1, WDFY2, WDTC1, WHR1, WNT10A, XDH, XK, YJU2B, YME1L1, ZBTB22, ZFHX4, ZNF346, ZNF69, ZRANB2
